Organism: Homo sapiens
Source: Harmonizome dataset GeneRIF Biological Term Annotations
Set type: biological term
Association: gene-biological term associations from literature-supported statements describing functions of genes
Measurement: association by literature curation

Genes (65):
- CCL4 (C-C motif chemokine ligand 4)
- FSCN1 (fascin actin-bundling protein 1)
- FOXP3 (forkhead box P3)
- STAT3 (signal transducer and activator of transcription 3)
- PON1 (paraoxonase 1)
- SCARB1 (scavenger receptor class B member 1)
- VEGFC (vascular endothelial growth factor C)
- NRG1 (neuregulin 1)
- GATA1 (GATA binding protein 1)
- MMP14 (matrix metallopeptidase 14)
- CXCR4 (C-X-C motif chemokine receptor 4)
- PTGS2 (prostaglandin-endoperoxide synthase 2)
- IL21R (interleukin 21 receptor)
- SDC4 (syndecan 4)
- ESR1 (estrogen receptor 1)
- MYC (MYC proto-oncogene, bHLH transcription factor)
- PRKCQ (protein kinase C theta)
- FUT3 (fucosyltransferase 3 (Lewis blood group))
- WWTR1 (WW domain containing transcription regulator 1)
- HDAC2 (histone deacetylase 2)
- HSPA1A (heat shock protein family A (Hsp70) member 1A)
- SLC6A4 (solute carrier family 6 member 4)
- PHF19 (PHD finger protein 19)
- NANOG (Nanog homeobox)
- C4BPA (complement component 4 binding protein alpha)
- HMGB1 (high mobility group box 1)
- CCNK (cyclin K)
- BSG (basigin (Ok blood group))
- RHOC (ras homolog family member C)
- IDO1 (indoleamine 2,3-dioxygenase 1)
- TJP2 (tight junction protein 2)
- FASLG (Fas ligand)
- IL10 (interleukin 10)
- NCOR2 (nuclear receptor corepressor 2)
- H2AX (H2A.X variant histone)
- IL21 (interleukin 21)
- SOD2 (superoxide dismutase 2)
- FN1 (fibronectin 1)
- GPER1 (G protein-coupled estrogen receptor 1)
- FCGRT (Fc gamma receptor and transporter)
- IFNG (interferon gamma)
- MIR22 (microRNA 22)
- FUT5 (fucosyltransferase 5)
- SP1 (Sp1 transcription factor)
- CYP2D6 (cytochrome P450 family 2 subfamily D member 6 (gene/pseudogene))
- ABCA1 (ATP binding cassette subfamily A member 1)
- PI3 (peptidase inhibitor 3)
- FGFR2 (fibroblast growth factor receptor 2)
- MUC1 (mucin 1, cell surface associated)
- SATB1 (SATB homeobox 1)
- SYK (spleen associated tyrosine kinase)
- XPC (XPC complex subunit, DNA damage recognition and repair factor)
- KIR2DL5A (killer cell immunoglobulin like receptor, two Ig domains and long cytoplasmic tail 5A)
- RUNX1 (RUNX family transcription factor 1)
- TGM2 (transglutaminase 2)
- CCL3 (C-C motif chemokine ligand 3)
- SP3 (Sp3 transcription factor)
- NOS3 (nitric oxide synthase 3)
- RUNX1T1 (RUNX1 partner transcriptional co-repressor 1)
- PDIA2 (protein disulfide isomerase family A member 2)
- TLR2 (toll like receptor 2)
- CX3CR1 (C-X3-C motif chemokine receptor 1)
- HOXA7 (homeobox A7)
- ALDH1A1 (aldehyde dehydrogenase 1 family member A1)
- MIR145 (microRNA 145)

Gene set: capacities
